GO term: hippocampal mossy fiber expansion
Species: Sus scrofa
Database: Gene Ontology annotations
Description: Synaptic expansion of hippocampal mossy fiber axon that makes contact with the thorny excrescences of hippocampal CA3 pyramidal cell dendrites.
Identifier: GO:1990026
Parent terms: is a terminal bouton; part of hippocampal mossy fiber
Aspect: cellular component
Evidence codes: IEA electronic annotation

Genes annotated directly (2):
- MICAL1 (microtubule associated monooxygenase, calponin and LIM domain containing 1): located in, IEA
- TNN (tenascin N): located in, IEA
